Patella hypoplasia mental retardation
Homo sapiens, Enrichr library Rare Diseases AutoRIF Gene Lists

Set type: genes associated with a disease
Resource: https://amp.pharm.mssm.edu/geneshot/

Genes (21):
EIF4EBP1, TBC1D7, WNT4, PKHD1, LMX1B, HOXD4, PQBP1, NPS, HOXD10, HOXD11, TBX4, TSC2, PAH, TSC1, SF1, KAT6B, BMPR2, NR5A1, NR6A1, WNT7A, TBX2
